Organism: Macaca mulatta
Source: Gene Ontology annotations
Aspect: cellular component
Evidence codes: IBA biological aspect of ancestor; IEA electronic annotation

Genes annotated directly (6):
- ARPC5L (actin related protein 2/3 complex subunit 5 like): is active in, IBA
- CAPZA1 (capping actin protein of muscle Z-line subunit alpha 1): is active in, IBA
- CAPZA2 (capping actin protein of muscle Z-line subunit alpha 2): located in, IEA | is active in, IBA
- CAPZA3 (capping actin protein of muscle Z-line subunit alpha 3): is active in, IBA | located in, IEA
- EPB41 (erythrocyte membrane protein band 4.1): is active in, IBA | located in, IEA
- EPB41L2 (erythrocyte membrane protein band 4.1 like 2): is active in, IBA

Genes annotated directly: located in, IEA (17):
TRPC4 EPB42 TMOD1 SPTBN1 MPP1 SELE DLG4 SPTAN1 MYH9 CTTN SPTA1 SPTB CAPZB DMTN SLC4A1 NOS2 SPTBN5

Further genes annotated to more specific terms (66):
- ACTN1 (actinin alpha 1)
- ACTN2 (actinin alpha 2)
- ACTN3 (actinin alpha 3)
- ACTN4 (actinin alpha 4)
- ACTR2 (actin related protein 2)
- AKAP13 (A-kinase anchoring protein 13)
- ANLN (anillin, actin binding protein)
- BSN (bassoon presynaptic cytomatrix protein)
- CAP1
- CDC45 (cell division cycle 45)
- CDH1 (cadherin 1)
- CDH2 (cadherin 2)
- CIB2 (calcium and integrin binding family member 2)
- CLASP1 (cytoplasmic linker associated protein 1)
- CLASP2 (cytoplasmic linker associated protein 2)
- CORO1A (coronin 1A)
- COTL1 (coactosin like F-actin binding protein 1)
- DBN1 (drebrin 1)
- DLC1 (DLC1 Rho GTPase activating protein)
- DSTN (destrin, actin depolymerizing factor)
- FCHSD1 (FCH and double SH3 domains 1)
- FLOT1 (flotillin 1)
- GSN (gelsolin)
- HCLS1 (hematopoietic cell-specific Lyn substrate 1)
- HIP1 (huntingtin interacting protein 1)
- HIP1R (huntingtin interacting protein 1 related)
- KNCN (kinocilin)
- KRT19 (keratin 19)
- LANCL2 (LanC like glutathione S-transferase 2)
- LLGL1 (LLGL scribble cell polarity complex component 1)
- LLGL2 (LLGL scribble cell polarity complex component 2)
- MAEA (macrophage erythroblast attacher, E3 ubiquitin ligase)
- MAPRE1 (microtubule associated protein RP/EB family member 1)
- MED28 (mediator complex subunit 28)
- MISP (mitotic spindle positioning)
- MLPH (melanophilin)
- MTSS2 (MTSS I-BAR domain containing 2)
- MYADM (myeloid associated differentiation marker)
- MYO1A (myosin IA)
- MYRIP (myosin VIIA and Rab interacting protein)
- NF2 (NF2, moesin-ezrin-radixin like (MERLIN) tumor suppressor)
- NUMA1 (nuclear mitotic apparatus protein 1)
- PCLO (piccolo presynaptic cytomatrix protein)
- PJVK (pejvakin)
- PLEKHH2 (pleckstrin homology, MyTH4 and FERM domain containing H2)
- PLS1 (plastin 1)
- PPP1R9A (protein phosphatase 1 regulatory subunit 9A)
- PPP1R9B (protein phosphatase 1 regulatory subunit 9B)
- PRKCB (protein kinase C beta)
- RAPGEF3 (Rap guanine nucleotide exchange factor 3)
- RDX (radixin)
- RTKN (rhotekin)
- SAMD14 (sterile alpha motif domain containing 14)
- SHROOM1 (shroom family member 1)
- SHROOM2 (shroom family member 2)
- SHROOM3 (shroom family member 3)
- SHROOM4 (shroom family member 4)
- SLC2A1 (solute carrier family 2 member 1)
- SNX9 (sorting nexin 9)
- SPTBN2 (spectrin beta, non-erythrocytic 2)
- SPTBN4 (spectrin beta, non-erythrocytic 4)
- TMC2 (transmembrane channel like 2)
- UBE2D4 (ubiquitin conjugating enzyme E2 D4)
- VCL (vinculin)
- WASL (WASP like actin nucleation promoting factor)
- WDR1 (WD repeat domain 1)

GO term: cortical cytoskeleton
The portion of the cytoskeleton that lies just beneath the plasma membrane.
Identifier: GO:0030863
Parent terms: is a cytoskeleton; part of cell cortex
Child terms with annotated genes: cortical actin cytoskeleton (68); cortical microtubule cytoskeleton (4); cytoskeleton of presynaptic active zone (2)
